Gene set: LINC02202
Species: Homo sapiens
Database: Enrichr library lncHUB lncRNA Co-Expression
Set type: genes whose expression correlates most with the named gene across public RNA-seq samples
Resource: https://amp.pharm.mssm.edu/lnchub/

Genes (100):
DIPK2B, CALHM2, CAVIN1, SLC19A3, MYCT1, PDGFRB, ACVR1C, CCL14, AQP7, FAM110D, ADGRA2, C14orf180, SMIM10, CLEC3B, RECK, PLIN1, ADGRL4, SVEP1, DCN, NGF, TIE1, TRARG1, C1QTNF2, GPR146, LHFPL6,
FSTL1, ECSCR, ITSN1, PCDH12, PALM2AKAP2, PRKAR2B, CIDEC, LEP, LGALS12, FOLR2, LIPE, GSN, ARHGEF15, CDH5, USHBP1, CLMP, GIMAP1, CALHM5, EHD2, SEMA3G, ROBO4, ECM2, BCL6B, GPAM, CCM2L,
ABCA9, GPD1, LYVE1, GPIHBP1, PLAC9, CD36, LDLRAD2, MMD, LDB2, MMRN2, EBF2, PCDH18, CD300LG, FZD4, BTNL9, ADCY4, ABCC9, AOC3, DPT, CHRDL1, FERMT2, TNS1, RAMP2, LPL, DDR2,
TWIST2, CD248, EBF1, EBF3, LRRC32, PLIN4, CIDEA, PALMD, MEDAG, CXCL12, HSPA12B, TGFBR3, SCARA5, PCOLCE2, LAMA4, ADIPOQ, CFD, FBN1, CLEC14A, RBP7, ACACB, ANXA6, ADAMTS5, CPED1, TNS2
